Organism: Mus musculus
Source: Mouse Genome Informatics, Mammalian Phenotype annotations of single-gene genotypes

Genes whose perturbation gives this phenotype (61):
- Aars1 (alanyl-tRNA synthetase 1): Aars1<sti>/Aars1<sti> PMID:16906134
- Acer1 (alkaline ceramidase 1): Acer1<tm1a(EUCOMM)Wtsi>/Acer1<tm1a(EUCOMM)Wtsi> PMID:27126290
- Ahr (aryl-hydrocarbon receptor): Ahr<tm1Gonz>/Ahr<tm1Gonz> PMID:9396142
- Ass1 (argininosuccinate synthetase 1): Ass1<fold>/Ass1<fold>
- Atp7a (ATPase, copper transporting, alpha polypeptide): Atp7a<Mo-to>/Atp7a<+> PMID:7130053
- ba (bare): ba/ba
- Cchcr1 (coiled-coil alpha-helical rod protein 1): Cchcr1<em1Aoka>/Cchcr1<em1Aoka> PMID:32580135; Cchcr1<em1Aoka>/Cchcr1<+> PMID:32580135
- Cd109 (CD109 antigen): Cd109<tm1Mat>/Cd109<tm1Mat> PMID:22846721
- Cdsn (corneodesmosin): Cdsn<tm1Mmat>/Cdsn<tm1Mmat> PMID:18436651
- Ctsl (cathepsin L): Ctsl<tm1Cptr>/Ctsl<tm1Cptr> PMID:11023992; Ctsl<tm1Alpk>/Ctsl<tm1Alpk> PMID:15154914; Ctsl<nkt>/Ctsl<nkt> PMID:12163394
- Cux1 (cut-like homeobox 1): Cux1<tm1Mbu>/Cux1<tm1Mbu> PMID:11544187
- Dnase1l2 (deoxyribonuclease 1-like 2): Dnase1l2<tm1Eckh>/Dnase1l2<tm1Eckh> PMID:21307874
- Dsg3 (desmoglein 3): Dsg3<bal-Pas>/Dsg3<bal-Pas> PMID:9284099; Dsg3<tm1Stan>/Dsg3<tm1Stan> PMID:9166409
- Dsg4 (desmoglein 4): Dsg4<lah>/Dsg4<lah> PMID:8752833; Dsg4<arm>/Dsg4<arm>
- Dsp (desmoplakin): Dsp<rul>/Dsp<rul> PMID:25659760
- Egfr (epidermal growth factor receptor): Egfr<tm1Mag>/Egfr<tm1Mag> PMID:7618084
- Fa2h (fatty acid 2-hydroxylase): Fa2h<tm1Meck>/Fa2h<tm1Meck> PMID:21628453
- Fgf10 (fibroblast growth factor 10): Fgf10<tm1Ska>/Fgf10<tm1Ska> PMID:11062007
- Foxe1 (forkhead box E1): Foxe1<tm1Rdl>/Foxe1<tm1Rdl> PMID:15367491
- Foxn1 (forkhead box N1): Foxn1<nu>/Foxn1<nu> PMID:2288204
- Foxq1 (forkhead box Q1): Foxq1<sa>/Foxq1<sa>; Foxq1<sa-e1>/Foxq1<sa-e1> PMID:11309849
- Gata3 (GATA binding protein 3): Gata3<jal>/Gata3<jal> PMID:10439272
- Hag: Hag/Hag PMID:12399393; Hag/Hag<+> PMID:12399393
- Hoxc13 (homeobox C13): Hoxc13<N>/Hoxc13<+> PMID:7000960
- Hr (Hr, lysine demethylase and nuclear receptor corepressor): Hr<Hp>/Hr<Hp> PMID:19513791
- Krt17 (keratin 17): Krt17<tm1Cou>/Krt17<tm1Cou> PMID:12050118
- Krt25 (keratin 25): Krt25<Re>/Krt25<Re>; Krt25<Re>/Krt25<+>; Krt25<Re>/Krt25<Re> PMID:17920809
- Krt27 (keratin 27): Krt27<Re-wc>/Krt27<Re-wc>
- Krt71 (keratin 71): Krt71<rco3>/Krt71<rco3> PMID:14632181
- Krt75 (keratin 75): Krt75<tm1Der>/Krt75<tm1Der> PMID:17851587
- Ksr1 (kinase suppressor of ras 1): Ksr1<tm1Kole>/Ksr1<tm1Kole> PMID:12874031
- lt (lustrous): lt/lt
- Mpzl3 (myelin protein zero-like 3): Mpzl3<ruf>/Mpzl3<ruf>; Mpzl3<tm1(KOMP)Mbp>/Mpzl3<tm1(KOMP)Mbp> PMID:24531688
- Nsdhl (NAD(P) dependent steroid dehydrogenase-like): Nsdhl<Bpa-1H>/Nsdhl<+> PMID:6682087
- olt (oligotriche): olt/olt PMID:19002527
- Ovol1 (ovo like zinc finger 1): Ovol1<tm1Efu>/Ovol1<tm1Efu> PMID:9808631
- Padi3 (peptidyl arginine deiminase, type III): Padi3<tm1a(KOMP)Wtsi>/Padi3<tm1a(KOMP)Wtsi> PMID:27866708
- pk (plucked): pk/pk
- Prss8 (serine protease 8 (prostasin)): Prss8<fr>/Prss8<fr>
- Rassf9 (Ras association (RalGDS/AF-6) domain family (N-terminal) member 9): Rassf9<Tg(PDLIM7*)2Cml>/Rassf9<Tg(PDLIM7*)2Cml> PMID:21445300
- Rhbdf2 (rhomboid 5 homolog 2): Rhbdf2<cub>/Rhbdf2<cub> PMID:12573256
- ro (rough): ro/ro
- Scd1 (stearoyl-Coenzyme A desaturase 1): Scd1<ab-2J>/Scd1<ab-2J> PMID:10854228
- Sgk3 (serum/glucocorticoid regulated kinase 3): Sgk3<fz-ica>/Sgk3<fz-ica> PMID:16026577; Sgk3<tm1Dpea>/Sgk3<tm1Dpea> PMID:15240817; Sgk3<ypc>/Sgk3<ypc> PMID:15871460; 1 more
- sgl (scraggly): sgl/sgl PMID:10441736
- Sharpin (SHANK-associated RH domain interacting protein): Sharpin<cpdm>/Sharpin<cpdm> PMID:8362989
- Shh (sonic hedgehog signaling molecule): Shh<tm1Amc>/Shh<tm1Amc> PMID:9768360
- Slc30a4 (solute carrier family 30 (zinc transporter), member 4): Slc30a4<lm>/Slc30a4<lm> PMID:619449
- Soat1 (sterol O-acyltransferase 1): Soat1<ald>/Soat1<ald>
- Sox21 (SRY (sex determining region Y)-box 21): Sox21<tm1.1Ysa>/Sox21<tm1.1Ysa> PMID:19470461
- Sp6 (trans-acting transcription factor 6): Sp6<tm1.1Ibmm>/Sp6<tm1.1Ibmm> PMID:18297738
- Spink5 (serine peptidase inhibitor, Kazal type 5): Spink5<tm1Hov>/Spink5<tm1Hov> PMID:15619623
- St14 (suppression of tumorigenicity 14 (colon carcinoma)): St14<tm1Bug>/St14<tm1Bug> PMID:12032844
- Tgfa (transforming growth factor alpha): Tgfa<tm1Unc>/Tgfa<tm1Unc> PMID:8477445; Tgfa<wa1>/Tgfa<wa1>
- Tgm3 (transglutaminase 3, E polypeptide): Tgm3<tm1Sjo>/Tgm3<tm1Sjo> PMID:22496784
- Tmem79 (transmembrane protein 79): Tmem79<ma>/Tmem79<ma>
- Trp63 (transformation related protein 63): Trp63<tm1Fmc>/Trp63<tm1Fmc> PMID:10227294
- Ttc7 (tetratricopeptide repeat domain 7): Ttc7<fsn>/Ttc7<fsn> PMID:7650236
- Tuft1 (tuftelin 1): Tuft1<tm1a(KOMP)Wtsi>/Tuft1<tm1a(KOMP)Wtsi> PMID:37716648
- Ve (velvet coat): Ve/Ve<+>
- Zdhhc13 (zinc finger, DHHC domain containing 13): Zdhhc13<skc4>/Zdhhc13<skc4> PMID:20548961

Further genes annotated to more specific terms (22):
- Acp2 (acid phosphatase 2, lysosomal)
- Arcn1 (archain 1)
- Bcat2 (branched chain aminotransferase 2, mitochondrial)
- Bloc1s3 (biogenesis of lysosomal organelles complex-1, subunit 3)
- Clcn7 (chloride channel, voltage-sensitive 7)
- dny
- Eda (ectodysplasin-A)
- Ercc2 (excision repair cross-complementing rodent repair deficiency, complementation group 2)
- Ets2 (Ets proto-oncogene 2, transcription factor)
- Flg (filaggrin)
- Gsdma3 (gasdermin A3)
- Liph (lipase H)
- Lyst (lysosomal trafficking regulator)
- Mitf (melanogenesis associated transcription factor)
- Ostm1 (osteopetrosis associated transmembrane protein 1)
- Pah (phenylalanine hydroxylase)
- Pkp3 (plakophilin 3)
- Pmel (premelanosome protein)
- Ppp1r13l (protein phosphatase 1, regulatory subunit 13 like)
- Sha (shaven)
- Slc24a5 (solute carrier family 24, member 5)
- Zdhhc21 (zinc finger, DHHC domain containing 21)

Phenotype: abnormal hair shaft morphology
any structural anomaly of the cuticle, cortex and/or medulla of a hair
Identifier: MP:0003809
Synonyms: abnormal hair fiber morphology; abnormal hair fibre morphology
Parent terms: is a abnormal coat/ hair morphology; is a abnormal pilosebaceous unit morphology
Child terms with annotated genes: increased curvature of hairs (8); abnormal hair cuticle (17); abnormal hair cortex morphology (9); abnormal hair medulla (14); abnormal hair shaft melanin granule morphology (15); thin hair shaft (9)
